Organism: Caenorhabditis elegans
Source: WormEnrichr library Coexpression Predicted GO Cellular Component 2018
Set type: genes predicted for the term from their co-expression with genes already linked to it

Genes (165):
F54B3.1, psme-4, uba-1, cul-3, nhl-2, vps-35, lin-23, itsn-1, tra-2, lin-41, glp-1, R06F6.8, smc-4, larp-1, sas-1, parp-1, lin-13, unc-16, set-16, nfx-1, ima-2, him-1, bet-1, cand-1, ubr-4,
phka-1, F30F8.10, dog-1, hcp-1, cin-4, ptc-1, cgh-1, F26F2.7, chc-1, let-526, fcd-2, xpd-1, ama-1, vps-15, dcaf-1, acs-4, arid-1, wnk-1, vha-7, taf-2, wago-1, zfp-1, rde-1, spr-5, morc-1,
gld-4, sax-7, eel-1, sep-1, depd-5, rde-12, npp-9, daf-2, clh-5, dna-2, efa-6, ssl-1, let-716, rrf-3, gld-1, him-6, aka-1, nmy-2, cbp-1, F46F11.1, gla-3, trr-1, hrde-1, vab-1, smc-6,
mel-28, hsp-90, pis-1, abi-1, ced-3, pqn-59, dhc-1, ubxn-3, cyh-1, puf-8, tcer-1, met-2, tftc-1, F25G6.9, sel-2, egg-5, let-765, cmtr-1, unc-26, ocrl-1, tbc-8, unc-40, ppfr-4, atm-1, inpp-5K,
cdc-48.1, ubr-5, cye-1, par-4, mrp-4, let-363, snrp-200, lip-1, pad-1, lst-4, pole-1, rtel-1, dgtr-1, egl-27, F22G12.4, znfx-1, taf-6.2, hmp-2, sel-5, let-711, pik-1, luc-7L3, tdc-1, ced-1, set-9,
alkb-8, lat-1, zfr-1, sel-8, plx-1, acly-2, apr-1, puf-5, catp-6, sin-3, T05H10.1, rnp-8, wrn-1, scc-2, klp-19, trpp-8, rme-8, hpo-11, gei-17, apc-17, marc-6, klp-18, ehs-1, rme-2, scc-3,
rabx-5, glo-2, srgp-1, dis-3, R05D3.12, vbh-1, cpar-1, phkb-1, clk-2, zyg-9, cyld-1, dkf-2, osm-3, atl-1, egg-4

Gene list: clathrin adaptor complex (GO:0030131)
